# regulation of cellular protein localization (GO:1903827)

Organism: Caenorhabditis elegans
Source: WormEnrichr library GO Biological Process AutoRIF
Set type: genes linked to the term through PubMed papers that mention both

Genes (191):
unc-96 cacn-1 ftt-2 let-23 let-653 nhr-49 ard-1 kin-19 lin-18 mex-5 unc-115 dyf-11 trx-3 cmk-1 C56E6.2 air-2 unc-116 gck-1 cct-7 cav-2 inx-19 lin-5 daf-16 glr-1 hsp-16.2
mys-1 rme-2 mdt-15 farl-11 ubc-18 rsa-2 goa-1 mdt-28 sup-35 unc-6 xpf-1 gpr-1 lin-2 ctl-1 inx-16 clec-160 smo-1 skn-1 egl-5 lmp-1 jmjd-2 ifb-2 leo-1 agef-1 daf-28
him-6 pbo-4 ztf-8 cam-1 unc-43 pal-1 tpxl-1 fbf-2 let-19 cyb-1 sup-37 zyg-12 lin-10 tax-6 dlk-1 wdr-46 unc-23 cil-7 aex-3 nhx-2 utx-1 dsb-1 wrm-1 ins-1 rpm-1
apr-1 mig-2 mpk-1 cdc-73 catp-7 dsb-2 htz-1 lin-17 cdk-8 skp-1 slo-2 sod-3 ced-3 brc-1 scpl-1 mdl-1 ptrn-1 F15E6.3 lin-35 vab-3 cnb-1 pha-1 pat-6 npp-14 glo-3
pat-3 cfz-2 catp-5 tub-1 lin-3 par-4 tcc-1 dyf-19 dpy-27 slt-1 lit-1 mig-10 Y82E9BR.3 puf-8 lars-1 rab-5 rtfo-1 sup-36 sax-3 nud-2 unc-9 msp-152 catp-6 mig-5 ced-10
rei-1 rab-3 daf-2 spn-4 mex-3 pbo-1 cav-1 gld-1 inx-11 mxl-2 crh-1 hif-1 inx-18 mafr-1 dsh-2 lim-9 fbf-1 mys-2 sys-1 C30H6.8 F46C5.9 zen-4 bkip-1 smc-4 nhr-66
mml-1 erm-1 inx-10 ina-1 myo-3 lrk-1 klp-7 par-5 unc-40 hlh-30 cwn-1 daf-7 unc-34 tra-3 ckk-1 inx-1 hal-3 chdp-1 spo-11 lig-4 aff-1 sun-1 arf-1 unc-101 ced-4
eat-4 ify-1 cct-5 cdk-1 ceh-22 cgh-1 lin-7 daf-31 egl-19 ctr-9 eff-1 pafo-1 unc-2 wsp-1 cpna-1 ari-1.1
